Organism: Gallus gallus
Source: miEAA, miRBase Seed family mature

microRNAs (1):
gga-miR-1740-3p

microRNA set: CAUCCAA
